Organism: Candidozyma auris
Source: Gene Ontology annotations
Aspect: molecular function
Evidence codes: IEA electronic annotation

Genes annotated directly (1):
- CJI97_004379: enables, IEA

GO term: L-glutamate gamma-semialdehyde dehydrogenase (NAD+) activity
L-glutamate 5-semialdehyde + NAD+ + H2O = L-glutamate + NADH + 2 H+.
Identifier: GO:0003842
Parent terms: is a aldehyde dehydrogenase (NAD+) activity
